Gene list: regulation of response to DNA damage stimulus (GO:2001020)
Species: Danio rerio
Database: FishEnrichr library GO Biological Process 2018
Set type: genes annotated to a Gene Ontology biological process

Genes (12):
dcph1, fmr1, nsmce1, nsmce4a, parga, pargl, pin1, scrt2, smyd2a, smyd2b, wdr76, wrnip1
